# increased apoptosis

Organism: Rattus norvegicus
Source: Rat Genome Database, Mammalian Phenotype annotations

greater than normal programmed cell death

Genes whose perturbation gives this phenotype (3):
- Ccdc39 (coiled-coil domain 39 molecular ruler complex subunit): PMID:31771992
- Psen1 (presenilin 1): PMID:11895366
- Tbc1d1 (TBC1 domain family member 1): PMID:28177704

Further genes annotated to more specific terms (6):
Ctns, Pde6b, Pon1, Tp53, Ubd, Wwox

Identifier: MP:0006042
Parent terms: is a abnormal apoptosis; is a increased cell death
Child terms with annotated genes: increased cardiomyocyte apoptosis (1); increased T cell apoptosis (1); increased kidney apoptosis (1); increased male germ cell apoptosis (2); increased retina apoptosis (1)
